Organism: Aspergillus nidulans FGSC A4
Source: Gene Ontology annotations
Aspect: molecular function
Evidence codes: IBA biological aspect of ancestor

Genes annotated directly (3):
- ANIA_05154 (uncharacterized protein): enables, IBA
- ANIA_05702 (putative 60S ribosome biogenesis protein Rrp14): enables, IBA
- ANIA_06893 (mRNA decapping enhancer EDC3): enables, IBA

GO term: molecular condensate scaffold activity
Binding and bringing together two or more macromolecules in contact, permitting those molecules to organize as a molecular condensate.
Identifier: GO:0140693
Synonyms: phase separation nucleation activity; phase separation nucleator activity
Parent terms: is a protein-macromolecule adaptor activity
